# Van Den Bosch syndrome

Organism: Homo sapiens
Source: Enrichr library Rare Diseases AutoRIF ARCHS4 Predictions
Set type: genes associated with a disease
Resource: https://amp.pharm.mssm.edu/geneshot/

Genes (200):
ARRB2, CHST11, ADGRE5, GNAI2, TNIP1, RPS6KA1, ADA2, PSAP, HLA-DPA1, FMNL1, FGR, PILRA, AMPD3, ITGAM, LGALS9, TRAF1, AOAH, CYBB, TLR2, BCL6, PLEKHO1, IFNGR2, ADCY7, ANXA11, WDFY4,
HK3, RELB, NOD2, C5AR1, CCR5, NPL, APOBR, IGSF6, HLA-DMB, FCGR2C, CTSS, CD74, NCF2, MAN2B1, RASSF5, NFKB2, PARVG, NFKBIE, VAV1, STXBP2, SPI1, GMIP, HLA-A, PPP1R18, NCKAP1L,
TLR6, RAPGEF1, NIBAN1, TYK2, DOK3, NFAM1, OGFRL1, NCF4, DOCK2, HLA-DRB1, NFKB1, CTSH, IRF1, AP5B1, CD14, WIPF1, PIK3CD, GRN, CLEC7A, C3AR1, ARHGAP45, PTAFR, HLA-B, APBB1IP, CD86,
EMILIN2, FGL2, PTPRE, RIN3, CD68, PRKCD, EVI2B, NLRC5, CD53, VASP, TYMP, TBXAS1, ZC3H12A, ARHGAP30, OSCAR, ARHGAP4, EFHD2, GLIPR2, VSIR, ITGAX, TNFSF13, TNFRSF1B, ADAM8, MYO9B, PIK3AP1,
HCK, LILRB1, DOCK8, CH507-9B2.1, NRROS, HLA-DPB1, SBNO2, PPM1M, TAP1, ACSL1, CSF1R, SAMHD1, CSK, SMAP2, NINJ1, SIGLEC9, TYROBP, TFEB, RELT, MOB3A, PTK2B, LILRB4, ELF4, LILRA6, ARAP1,
GBP2, PTPRJ, CYBA, CYTH1, MYO1G, PLEKHO2, MPEG1, ARHGAP27, ALOX5, CSF2RB, MGAT1, IL6R, TNFRSF14, NCF1B, THEMIS2, NCF1, FERMT3, NCF1C, SLC43A2, TNFAIP2, MYO1F, CEBPB, SYK, RNF19B, WAS,
CCR1, GPSM3, EHBP1L1, HCLS1, LSP1, FCER1G, IRF5, CCDC69, CD48, FGD2, LCP2, HLA-E, TLR8, ADGRE2, PIK3R5, CD4, TMEM127, SLC15A3, PTPN6, IL10RA, CYTH4, ELL, RHOG, LCP1, LILRB2,
TCIRG1, CTSZ, TOM1, SQOR, IFI30, EHD1, BCL3, TEP1, PLCB2, LRRC25, IL17RA, LAPTM5, STAT6, LILRB3, FCGR2B, CASP4, LITAF, CD300LB, STX11, ARHGAP31, LYN, SIRPA, MX2, UNC93B1, FCGRT
